microRNA set: Plet1
Species: Mus musculus
Database: miEAA, NPInter mature

microRNAs (4):
- mmu-miR-1298-5p
- mmu-miR-182-5p
- mmu-miR-205-5p
- mmu-miR-505-3p
